Disease: progressive familial intrahepatic cholestasis 1
Species: Homo sapiens
Database: Rat Genome Database disease ontology annotations
Description: A progressive familial intrahepatic cholestasis characterized by autosomal recessive inheritance that has material basis in mutation in the ATP8B1 gene on chromosome 18q21.
Identifier: DOID:0070226
Synonyms: Byler's disease; Byler disease; fatal intrahepatic cholestasis; FIC1 deficiency; PFIC1; progressive familial intrahepatic cholestasis
Parent terms: is a autosomal recessive disease; is a progressive familial intrahepatic cholestasis
Evidence codes: EXP inferred from experiment; IAGP association of genotype and phenotype

Genes annotated directly (3):
- ABCB11 (ATP binding cassette subfamily B member 11): EXP from CTD PMID:21056966
- ABCB4 (ATP binding cassette subfamily B member 4): EXP from CTD PMID:21056966; IAGP from ClinVar PMID:17726488; IAGP from ClinVar PMID:19467940
- ATP8B1 (ATPase phospholipid transporting 8B1): EXP from CTD; IAGP from ClinVar; IAGP from OMIM; 5 more
